Idiomarina loihiensis L2TR: curated Gene Ontology annotations
Source: UniProt-GOA
Evidence codes: EXP inferred from experiment; ISS sequence or structural similarity

cytoplasm (cellular component, GO:0005737)
- sdhE (FAD assembly factor SdhE): located in, ISS

L-phosphoserine phosphatase activity (molecular function, GO:0036424)
- serB_2 (Phosphoserine phosphatase): enables, EXP PMID:25848029

protein homodimerization activity (molecular function, GO:0042803)
- hemF (Oxygen-dependent coproporphyrinogen-III oxidase): enables, ISS
